# cellular response to red light

Organism: Arabidopsis thaliana
Source: Gene Ontology annotations
Aspect: biological process
Evidence codes: IEP expression pattern

Any process that results in a change in state or activity of a cell (in terms of movement, secretion, enzyme production, gene expression, etc.) as a result of a red light stimulus. Red light is electromagnetic radiation of wavelength of 580-700nm. An example of this response is seen at the beginning of many plant species developmental stages. These include germination, and the point when cotyledon expansion is triggered. In certain species these processes take place in response to absorption of red light by the pigment molecule phytochrome, but the signal can be reversed by exposure to far red light. During the initial phase the phytochrome molecule is only present in the red light absorbing form, but on absorption of red light it changes to a far red light absorbing form, triggering progress through development. An immediate short period of exposure to far red light entirely returns the pigment to its initial state and prevents triggering of the developmental process. A thirty minute break between red and subsequent far red light exposure renders the red light effect irreversible, and development then occurs regardless of whether far red light exposure subsequently occurs.

Genes annotated directly (3):
- DAG2 (Dof-type zinc finger DNA-binding family protein): acts upstream of or within, IEP PMID:25850831
- ELIP1 (Chlorophyll A-B binding family protein): involved in, IEP PMID:11706180
- ELIP2 (Chlorophyll A-B binding family protein): involved in, IEP PMID:11706180

Further genes annotated to more specific terms (16):
- ARR3 (response regulator 3)
- AT1G64620 (Dof-type zinc finger DNA-binding family protein)
- AT4G28790 (basic helix-loop-helix (bHLH) DNA-binding superfamily protein)
- AT4G28800 (basic helix-loop-helix (bHLH) DNA-binding superfamily protein)
- AT4G28811 (basic helix-loop-helix (bHLH) DNA-binding superfamily protein)
- AT4G28815 (basic helix-loop-helix (bHLH) DNA-binding superfamily protein)
- COL3 (CONSTANS-like 3)
- DAG1 (Dof-type zinc finger DNA-binding family protein)
- HRB1 (Drought-responsive family protein)
- PAPP2C (phytochrome-associated protein phosphatase type 2C)
- PHYA (phytochrome A)
- PHYB (phytochrome B)
- PIF4 (phytochrome interacting factor 4)
- PIL5 (phytochrome interacting factor 3-like 5)
- PIL6 (phytochrome interacting factor 3-like 6)
- TOPP4 (type one serine/threonine protein phosphatase 4)

Identifier: GO:0071491
Synonyms: cellular response to red light stimulus
Parent terms: is a response to red light; is a cellular response to red or far red light
Child terms with annotated genes: red light signaling pathway (17)
